# GO0009612 response to mechanical stimulus

Organism: Rattus norvegicus
Source: miEAA, miRWalk GO mature

microRNAs (11):
rno-miR-1-3p, rno-miR-125a-5p, rno-miR-132-3p, rno-miR-133a-3p, rno-miR-206-3p, rno-miR-290, rno-miR-292-5p, rno-miR-29b-3p, rno-miR-320-3p, rno-miR-338-3p, rno-miR-664-3p
